Disease: genetic disease (part 1 of 9)
Species: Homo sapiens
Database: Rat Genome Database disease ontology annotations
Description: A disease that has material basis in genetic variations in the human genome.
Identifier: DOID:630
Synonyms: genetic diseases; Genetic Disorder; genetic disorders; Hereditary Disease; Hereditary Diseases; HEREDITARY DISORDER
Parent terms: is a Congenital, Hereditary, and Neonatal Diseases and Abnormalities
Child terms with annotated genes: desquamative interstitial pneumonia (1); monogenic disease (4924); hereditary lymphedema (20); telomere biology disorder (1); progressive familial intrahepatic cholestasis (14); chromosomal disease (394); adrenocorticotropic hormone deficiency (2); familial hypertrophic cardiomyopathy (96); polygenic disease (148); Cenani-Lenz syndactyly syndrome (1); advanced sleep phase syndrome 3 (1); age related macular degeneration 8 (1); frontotemporal dementia and/or amyotrophic lateral sclerosis 3 (1); frontotemporal dementia and/or amyotrophic lateral sclerosis 4 (2); atrial heart septal defect 3 (1); atrial heart septal defect 4 (1); cataract 27 (2); brachydactyly type B1 (1); brachydactyly type E1 (2); brachydactyly type B2 (1); brachydactyly type E2 (1); brachydactyly type A1C (1); brachydactyly type A1D (1); thalassemia (147); primary hypertrophic osteoarthropathy (3); Marfan syndrome (100); Kallmann syndrome (12); inherited metabolic disorder (3021); BOCKENHEIMER SYNDROME (1); Nervous System Heredodegenerative Disorders (1214); Familial Dysalbuminemic Hyperthyroxinemia (1); Hereditary Eye Diseases (639); Aquaporin 1 Deficiency (1); Familial Hemophagocytic Lymphohistiocytoses (9); Familial Mixed Cryoglobulinemia (1); Sacral Agenesis with Vertebral Anomalies (1); Laminopathies (50); Congenital Hepatic Fibrosis (5); Nonimmune Chronic Idiopathic Neutropenia, Adult (2); Hereditary Neoplastic Syndromes (617); Genetic Skin Diseases (737); Familial Cirrhosis (1); Dwarfism (858); Congenital Pain Insensitivity (21)
Further genes annotated only to more specific terms: 3870
Evidence codes: EXP inferred from experiment; IAGP association of genotype and phenotype; ISO sequence orthology

Genes annotated directly (2566):
- ERF: IAGP from ClinVar; IAGP from ClinVar PMID:23354439; IAGP from ClinVar PMID:25741868
- SPEN: IAGP from ClinVar; IAGP from ClinVar PMID:25741868; IAGP from ClinVar PMID:28492532; 1 more
- MPZ: IAGP from ClinVar; IAGP from ClinVar PMID:10071056; IAGP from ClinVar PMID:10084540; 9 more
- ARID2: IAGP from ClinVar; IAGP from ClinVar PMID:25741868; IAGP from ClinVar PMID:27993330; 1 more
- TAOK1: IAGP from ClinVar; IAGP from ClinVar PMID:16761096; IAGP from ClinVar PMID:25741868
- LYZ: IAGP from ClinVar; IAGP from ClinVar PMID:25741868; IAGP from ClinVar PMID:28492532
- LRP5 (LDL receptor related protein 5): IAGP from ClinVar; IAGP from ClinVar PMID:11719191; IAGP from ClinVar PMID:15024691; 4 more
- SETD5: IAGP from ClinVar; IAGP from ClinVar PMID:24680889; IAGP from ClinVar PMID:25741868; 3 more
- RPL10: IAGP from ClinVar; IAGP from ClinVar PMID:25316788
- HESX1: IAGP from ClinVar; IAGP from ClinVar PMID:11136712; IAGP from ClinVar PMID:19093031; 1 more
- L2HGDH: IAGP from ClinVar; IAGP from ClinVar PMID:28492532
- CIITA: IAGP from ClinVar; IAGP from ClinVar PMID:28492532
- FANCA: IAGP from ClinVar; IAGP from ClinVar PMID:25741868; IAGP from ClinVar PMID:28492532; 1 more
- TANGO2: IAGP from ClinVar; IAGP from ClinVar PMID:25741868; IAGP from ClinVar PMID:26805781; 1 more
- NR3C1: IAGP from ClinVar; IAGP from ClinVar PMID:25741868; IAGP from ClinVar PMID:28492532
- MGME1: IAGP from ClinVar; IAGP from ClinVar PMID:25741868; IAGP from ClinVar PMID:28492532
- ZP1: IAGP from ClinVar; IAGP from ClinVar PMID:25741868
- PMPCB: IAGP from ClinVar; IAGP from ClinVar PMID:25741868; IAGP from ClinVar PMID:28492532
- AHDC1: IAGP from ClinVar; IAGP from ClinVar PMID:24791903; IAGP from ClinVar PMID:25741868; 2 more
- NUP93: IAGP from ClinVar; IAGP from ClinVar PMID:25741868; IAGP from ClinVar PMID:28492532
- PAK3: IAGP from ClinVar; IAGP from ClinVar PMID:24556213; IAGP from ClinVar PMID:25741868; 1 more
- PLK4: IAGP from ClinVar; IAGP from ClinVar PMID:28492532
- ACADVL (acyl-CoA dehydrogenase very long chain): IAGP from ClinVar; IAGP from ClinVar PMID:14517516; IAGP from ClinVar PMID:21932095; 3 more
- THOC6: IAGP from ClinVar; IAGP from ClinVar PMID:25741868; IAGP from ClinVar PMID:26739162
- ESPN: IAGP from ClinVar; IAGP from ClinVar PMID:24033266; IAGP from ClinVar PMID:25741868; 2 more
- FOXP2: IAGP from ClinVar; IAGP from ClinVar PMID:25741868
- ZEB2: IAGP from ClinVar; IAGP from ClinVar PMID:11448942; IAGP from ClinVar PMID:15121779; 7 more
- MCTP2 (multiple C2 and transmembrane domain containing 2): IAGP from ClinVar; IAGP from ClinVar PMID:25741868; IAGP from ClinVar PMID:28492532
- UGDH: IAGP from ClinVar; IAGP from ClinVar PMID:32001716
- HERC2: IAGP from ClinVar; IAGP from ClinVar PMID:25741868
- KREMEN1: IAGP from ClinVar; IAGP from ClinVar PMID:28492532
- TAF2: IAGP from ClinVar; IAGP from ClinVar PMID:25741868; IAGP from ClinVar PMID:28492532
- ATAD1: IAGP from ClinVar; IAGP from ClinVar PMID:28492532
- FRRS1L: IAGP from ClinVar; IAGP from ClinVar PMID:23056405; IAGP from ClinVar PMID:25741868; 1 more
- TRNT1 (tRNA nucleotidyl transferase 1): IAGP from ClinVar; IAGP from ClinVar PMID:25193871; IAGP from ClinVar PMID:25652405; 2 more
- AARS1 (alanyl-tRNA synthetase 1): IAGP from ClinVar; IAGP from ClinVar PMID:21494555; IAGP from ClinVar PMID:22009580; 3 more
- LDHA: IAGP from ClinVar; IAGP from ClinVar PMID:25741868; IAGP from ClinVar PMID:28492532
- IFNGR1: IAGP from ClinVar; IAGP from ClinVar PMID:25741868; IAGP from ClinVar PMID:28492532
- GH1: IAGP from ClinVar; IAGP from ClinVar PMID:28492532
- VARS2: IAGP from ClinVar; IAGP from ClinVar PMID:12345; IAGP from ClinVar PMID:25741868; 2 more
- ADAMTS2: IAGP from ClinVar; IAGP from ClinVar PMID:25741868; IAGP from ClinVar PMID:28492532; 1 more
- PTPN11: IAGP from ClinVar PMID:11992261; IAGP from ClinVar PMID:24033266
- GRIA3: IAGP from ClinVar; IAGP from ClinVar PMID:20716669; IAGP from ClinVar PMID:25741868; 3 more
- IFT74: IAGP from ClinVar; IAGP from ClinVar PMID:25741868; IAGP from ClinVar PMID:28492532
- FGF23: IAGP from ClinVar; IAGP from ClinVar PMID:25741868; IAGP from ClinVar PMID:28492532
- PTPN23: IAGP from ClinVar; IAGP from ClinVar PMID:25741868; IAGP from ClinVar PMID:28492532
- CPS1: IAGP from ClinVar; IAGP from ClinVar PMID:21120950; IAGP from ClinVar PMID:25741868; 1 more
- COLEC11: IAGP from ClinVar; IAGP from ClinVar PMID:25741868; IAGP from ClinVar PMID:28492532
- CEP135: IAGP from ClinVar; IAGP from ClinVar PMID:22521416; IAGP from ClinVar PMID:25741868; 2 more
- PNKD: IAGP from ClinVar; IAGP from ClinVar PMID:28492532
- CHRNG (cholinergic receptor nicotinic gamma subunit): IAGP from ClinVar; IAGP from ClinVar PMID:25741868; IAGP from ClinVar PMID:28492532
- CAV1: IAGP from ClinVar; IAGP from ClinVar PMID:25741868; IAGP from ClinVar PMID:28492532
- TPP2: IAGP from ClinVar; IAGP from ClinVar PMID:28492532
- TONSL: IAGP from ClinVar; IAGP from ClinVar PMID:28492532
- LHX4: IAGP from ClinVar; IAGP from ClinVar PMID:28492532
- GNPTG: IAGP from ClinVar; IAGP from ClinVar PMID:25741868; IAGP from ClinVar PMID:28492532
- PTCHD1: IAGP from ClinVar; IAGP from ClinVar PMID:25741868; IAGP from ClinVar PMID:27007844; 2 more
- HAX1: IAGP from ClinVar; IAGP from ClinVar PMID:17187068; IAGP from ClinVar PMID:25741868; 1 more
- SLC45A2: IAGP from ClinVar; IAGP from ClinVar PMID:28492532
- TBX4: IAGP from ClinVar; IAGP from ClinVar PMID:25741868; IAGP from ClinVar PMID:28492532
- COQ9: IAGP from ClinVar; IAGP from ClinVar PMID:17576681; IAGP from ClinVar PMID:28492532; 1 more
- GNAT2: IAGP from ClinVar; IAGP from ClinVar PMID:25741868
- CDC45: IAGP from ClinVar; IAGP from ClinVar PMID:28492532
- TJP2: IAGP from ClinVar; IAGP from ClinVar PMID:24033266; IAGP from ClinVar PMID:25741868; 2 more
- NEUROD1: IAGP from ClinVar; IAGP from ClinVar PMID:25741868; IAGP from ClinVar PMID:28492532
- SCAF4: IAGP from ClinVar; IAGP from ClinVar PMID:32730804
- MCCC2: IAGP from ClinVar; IAGP from ClinVar PMID:25741868; IAGP from ClinVar PMID:28492532
- ZNF526: IAGP from ClinVar; IAGP from ClinVar PMID:25741868
- TMEM231: IAGP from ClinVar; IAGP from ClinVar PMID:25741868; IAGP from ClinVar PMID:28492532
- GFM1: IAGP from ClinVar; IAGP from ClinVar PMID:17576681; IAGP from ClinVar PMID:28492532
- SOX4: IAGP from ClinVar; IAGP from ClinVar PMID:30661772
- GJB3: IAGP from ClinVar; IAGP from ClinVar PMID:24033266; IAGP from ClinVar PMID:24853665; 2 more
- CSDE1: IAGP from ClinVar; IAGP from ClinVar PMID:25741868; IAGP from ClinVar PMID:28492532
- SYT2: IAGP from ClinVar; IAGP from ClinVar PMID:25192047; IAGP from ClinVar PMID:28492532
- GPC3: IAGP from ClinVar; IAGP from ClinVar PMID:18203194; IAGP from ClinVar PMID:24033266; 2 more
- GNAO1: IAGP from ClinVar; IAGP from ClinVar PMID:15313569; IAGP from ClinVar PMID:18434540; 6 more
- SLC25A20: IAGP from ClinVar; IAGP from ClinVar PMID:28492532
- SCN8A: IAGP from ClinVar; IAGP from ClinVar PMID:10798388; IAGP from ClinVar PMID:15525788; 13 more
- ATP6V0A2: IAGP from ClinVar; IAGP from ClinVar PMID:25741868; IAGP from ClinVar PMID:28492532
- GSDME: IAGP from ClinVar; IAGP from ClinVar PMID:23804846; IAGP from ClinVar PMID:24033266; 2 more
- TDRD7: IAGP from ClinVar; IAGP from ClinVar PMID:28492532
- GCH1: IAGP from ClinVar; IAGP from ClinVar PMID:12391354; IAGP from ClinVar PMID:17576681; 2 more
- RNASEH2B: IAGP from ClinVar; IAGP from ClinVar PMID:16845400; IAGP from ClinVar PMID:28492532
- PKHD1: IAGP from ClinVar; IAGP from ClinVar PMID:15108281; IAGP from ClinVar PMID:16523049; 5 more
- IREB2: IAGP from ClinVar; IAGP from ClinVar PMID:28492532
- ACTB: IAGP from ClinVar; IAGP from ClinVar PMID:12325076; IAGP from ClinVar PMID:22366783; 4 more
- ADGRG6: IAGP from ClinVar; IAGP from ClinVar PMID:25741868
- RPS6KA3: IAGP from ClinVar; IAGP from ClinVar PMID:10094187; IAGP from ClinVar PMID:11180593; 3 more
- LAMB1: IAGP from ClinVar; IAGP from ClinVar PMID:25741868; IAGP from ClinVar PMID:28492532
- NPC1: IAGP from ClinVar; IAGP from ClinVar PMID:10521290; IAGP from ClinVar PMID:10521297; 7 more
- ERCC6L2: IAGP from ClinVar; IAGP from ClinVar PMID:25741868; IAGP from ClinVar PMID:28492532
- DAGLA (diacylglycerol lipase alpha): IAGP from ClinVar; IAGP from ClinVar PMID:35737950
- CNGB1: IAGP from ClinVar; IAGP from ClinVar PMID:25741868; IAGP from ClinVar PMID:28492532
- RHOG (ras homolog family member G): IAGP from ClinVar PMID:9614181
- ATL3: IAGP from ClinVar; IAGP from ClinVar PMID:16199547; IAGP from ClinVar PMID:28492532
- CFP: IAGP from ClinVar; IAGP from ClinVar PMID:28492532
- MAMLD1: IAGP from ClinVar; IAGP from ClinVar PMID:28492532
- DBR1: IAGP from ClinVar; IAGP from ClinVar PMID:25741868; IAGP from ClinVar PMID:28492532
- PUM1: IAGP from ClinVar; IAGP from ClinVar PMID:25741868
- TFE3: IAGP from ClinVar; IAGP from ClinVar PMID:25741868; IAGP from ClinVar PMID:30595499
- SREBF1: IAGP from ClinVar; IAGP from ClinVar PMID:25741868
- SLC4A11: IAGP from ClinVar; IAGP from ClinVar PMID:28492532
- UMPS: IAGP from ClinVar; IAGP from ClinVar PMID:28492532
- GUCY2D: IAGP from ClinVar; IAGP from ClinVar PMID:10951519; IAGP from ClinVar PMID:28492532
- LYRM7: IAGP from ClinVar; IAGP from ClinVar PMID:28492532
- PPOX: IAGP from ClinVar; IAGP from ClinVar PMID:10486317; IAGP from ClinVar PMID:24073655; 2 more
- CUBN: IAGP from ClinVar; IAGP from ClinVar PMID:25741868; IAGP from ClinVar PMID:28204945; 1 more
- INPPL1: IAGP from ClinVar; IAGP from ClinVar PMID:28492532
- PIDD1: IAGP from ClinVar; IAGP from ClinVar PMID:25741868
- RAF1: IAGP from ClinVar; IAGP from ClinVar PMID:17603482; IAGP from ClinVar PMID:24777450
- CD2AP: IAGP from ClinVar; IAGP from ClinVar PMID:25741868; IAGP from ClinVar PMID:28492532
- ELOVL4: IAGP from ClinVar; IAGP from ClinVar PMID:28492532
- CRLF1: IAGP from ClinVar; IAGP from ClinVar PMID:25741868
- IQSEC2: IAGP from ClinVar; IAGP from ClinVar PMID:17576681; IAGP from ClinVar PMID:18414213; 7 more
- CYP11B1 (cytochrome P450 family 11 subfamily B member 1): IAGP from ClinVar; IAGP from ClinVar PMID:25741868; IAGP from ClinVar PMID:28492532
- KCTD7: IAGP from ClinVar; IAGP from ClinVar PMID:22748208; IAGP from ClinVar PMID:25060828; 3 more
- MYRF (myelin regulatory factor): IAGP from ClinVar; IAGP from ClinVar PMID:25741868
- CTSK (cathepsin K): IAGP from ClinVar; IAGP from ClinVar PMID:10074491
- USP9X: IAGP from ClinVar; IAGP from ClinVar PMID:24607389; IAGP from ClinVar PMID:25741868; 3 more
- AP3B1: IAGP from ClinVar; IAGP from ClinVar PMID:25741868; IAGP from ClinVar PMID:28492532
- MPZL2: IAGP from ClinVar; IAGP from ClinVar PMID:38197511
- POMT2: IAGP from ClinVar; IAGP from ClinVar PMID:15894594; IAGP from ClinVar PMID:28492532
- RAB5C: IAGP from ClinVar; IAGP from ClinVar PMID:25741868
- TNNT1: IAGP from ClinVar; IAGP from ClinVar PMID:10952871; IAGP from ClinVar PMID:26467025; 1 more
- SLC5A1: IAGP from ClinVar; IAGP from ClinVar PMID:25741868
- PPP1R21: IAGP from ClinVar; IAGP from ClinVar PMID:25741868
- KCNQ4 (potassium voltage-gated channel subfamily Q member 4): IAGP from ClinVar; IAGP from ClinVar PMID:24033266; IAGP from ClinVar PMID:25741868; 1 more
- ALG2: IAGP from ClinVar; IAGP from ClinVar PMID:25741868; IAGP from ClinVar PMID:28492532
- CNKSR2: IAGP from ClinVar; IAGP from ClinVar PMID:25741868
- SCARB2: IAGP from ClinVar; IAGP from ClinVar PMID:25088547; IAGP from ClinVar PMID:25741868; 1 more
- MSX2: IAGP from ClinVar; IAGP from ClinVar PMID:28492532
- TRPM1: IAGP from ClinVar; IAGP from ClinVar PMID:25741868; IAGP from ClinVar PMID:28492532
- CHRNA3: IAGP from ClinVar; IAGP from ClinVar PMID:25741868
- NACC1: IAGP from ClinVar; IAGP from ClinVar PMID:25741868; IAGP from ClinVar PMID:28492532
- SLC5A7: IAGP from ClinVar; IAGP from ClinVar PMID:17576681; IAGP from ClinVar PMID:25741868; 2 more
- COPA (coat protein complex I subunit alpha): IAGP from ClinVar; IAGP from ClinVar PMID:28492532
- SORD: IAGP from ClinVar; IAGP from ClinVar PMID:25741868
- ALDOB: IAGP from ClinVar; IAGP from ClinVar PMID:18541450; IAGP from ClinVar PMID:25741868; 1 more
- RUNX1: IAGP from ClinVar; IAGP from ClinVar PMID:12172547; IAGP from ClinVar PMID:12393679; 12 more
- GABRA1: IAGP from ClinVar; IAGP from ClinVar PMID:21703448; IAGP from ClinVar PMID:24623842; 3 more
- IFT140: IAGP from ClinVar; IAGP from ClinVar PMID:25741868; IAGP from ClinVar PMID:28492532
- CTCF: IAGP from ClinVar; IAGP from ClinVar PMID:18654629; IAGP from ClinVar PMID:25533962; 4 more
- MAP3K7: IAGP from ClinVar; IAGP from ClinVar PMID:28492532
- WDR37: IAGP from ClinVar; IAGP from ClinVar PMID:25741868
- NR3C2 (nuclear receptor subfamily 3 group C member 2): IAGP from ClinVar; IAGP from ClinVar PMID:16972228; IAGP from ClinVar PMID:25741868; 1 more
- GLUL: IAGP from ClinVar; IAGP from ClinVar PMID:28492532
- OSBPL2: IAGP from ClinVar; IAGP from ClinVar PMID:28492532
- S1PR2: IAGP from ClinVar; IAGP from ClinVar PMID:28492532
- TWIST1: IAGP from ClinVar; IAGP from ClinVar PMID:10649491; IAGP from ClinVar PMID:11248247; 1 more
- LMNB1: IAGP from ClinVar; IAGP from ClinVar PMID:25741868; IAGP from ClinVar PMID:28492532
- NUBPL: IAGP from ClinVar; IAGP from ClinVar PMID:20818383; IAGP from ClinVar PMID:23553477; 2 more
- EBP: IAGP from ClinVar; IAGP from ClinVar PMID:17576681; IAGP from ClinVar PMID:25741868; 1 more
- SLC5A5: IAGP from ClinVar; IAGP from ClinVar PMID:28492532
- DYRK1A: IAGP from ClinVar; IAGP from ClinVar PMID:21294719; IAGP from ClinVar PMID:23099646; 5 more
- HSD3B2: IAGP from ClinVar; IAGP from ClinVar PMID:25741868; IAGP from ClinVar PMID:28492532
- ST3GAL3: IAGP from ClinVar; IAGP from ClinVar PMID:18414213; IAGP from ClinVar PMID:25741868; 1 more
- GNAT1: IAGP from ClinVar; IAGP from ClinVar PMID:28492532
- HHAT: IAGP from ClinVar PMID:15075292
- ASPH: IAGP from ClinVar; IAGP from ClinVar PMID:28492532
- MAF: IAGP from ClinVar; IAGP from ClinVar PMID:25741868; IAGP from ClinVar PMID:31600839
- KIF21A: IAGP from ClinVar; IAGP from ClinVar PMID:25741868
- SLC26A1: IAGP from ClinVar PMID:28492532
- PAX6: IAGP from ClinVar; IAGP from ClinVar PMID:10887930; IAGP from ClinVar PMID:12634864; 2 more
- PDHA1: IAGP from ClinVar; IAGP from ClinVar PMID:10375397; IAGP from ClinVar PMID:10679936; 9 more
- THRB (thyroid hormone receptor beta): IAGP from ClinVar; IAGP from ClinVar PMID:11327621; IAGP from ClinVar PMID:28492532
- RAC3: IAGP from ClinVar; IAGP from ClinVar PMID:35106783
- STAT3: IAGP from ClinVar; IAGP from ClinVar PMID:20816194; IAGP from ClinVar PMID:28492532
- PPP2R1A: IAGP from ClinVar; IAGP from ClinVar PMID:25533962; IAGP from ClinVar PMID:28492532
- PISD: IAGP from ClinVar; IAGP from ClinVar PMID:28492532
- NEDD4L: IAGP from ClinVar; IAGP from ClinVar PMID:25741868; IAGP from ClinVar PMID:28492532
- ALG12: IAGP from ClinVar; IAGP from ClinVar PMID:25741868; IAGP from ClinVar PMID:28492532
- PROK2: IAGP from ClinVar; IAGP from ClinVar PMID:17959774; IAGP from ClinVar PMID:25741868
- RNF170: IAGP from ClinVar; IAGP from ClinVar PMID:25741868
- C2CD3 (C2 domain containing 3 centriole elongation regulator): IAGP from ClinVar; IAGP from ClinVar PMID:25741868; IAGP from ClinVar PMID:28492532
- XK: IAGP from ClinVar; IAGP from ClinVar PMID:25741868; IAGP from ClinVar PMID:28492532
- SHMT2: IAGP from ClinVar; IAGP from ClinVar PMID:25741868
- ALX3: IAGP from ClinVar; IAGP from ClinVar PMID:25741868
- DVL3: IAGP from ClinVar; IAGP from ClinVar PMID:25741868; IAGP from ClinVar PMID:28492532
- TRIP4: IAGP from ClinVar; IAGP from ClinVar PMID:25741868; IAGP from ClinVar PMID:28492532
- MARVELD2: IAGP from ClinVar; IAGP from ClinVar PMID:24033266; IAGP from ClinVar PMID:28492532
- NLRP12: IAGP from ClinVar; IAGP from ClinVar PMID:25741868; IAGP from ClinVar PMID:28492532
- SLC12A2: IAGP from ClinVar; IAGP from ClinVar PMID:25741868; IAGP from ClinVar PMID:2754646; 1 more
- EPG5 (ectopic P-granules 5 autophagy tethering factor): IAGP from ClinVar; IAGP from ClinVar PMID:23222957; IAGP from ClinVar PMID:25741868; 1 more
- PDHX: IAGP from ClinVar; IAGP from ClinVar PMID:16904023; IAGP from ClinVar PMID:25741868; 1 more
- ENPP1: IAGP from ClinVar; IAGP from ClinVar PMID:20016754; IAGP from ClinVar PMID:25741868; 1 more
- CUX2: IAGP from ClinVar; IAGP from ClinVar PMID:25741868
- PIGP: IAGP from ClinVar; IAGP from ClinVar PMID:28492532
- ADCY5: IAGP from ClinVar; IAGP from ClinVar PMID:11310626; IAGP from ClinVar PMID:25741868; 1 more
- COL17A1: IAGP from ClinVar; IAGP from ClinVar PMID:16473856; IAGP from ClinVar PMID:28492532
- FGF14: IAGP from ClinVar; IAGP from ClinVar PMID:28492532
- MCOLN1: IAGP from ClinVar; IAGP from ClinVar PMID:10973263; IAGP from ClinVar PMID:17239335; 3 more
- STK4 (serine/threonine kinase 4): IAGP from ClinVar; IAGP from ClinVar PMID:28492532
- POLA1: IAGP from ClinVar; IAGP from ClinVar PMID:28492532
- NR2F1: IAGP from ClinVar; IAGP from ClinVar PMID:28492532; IAGP from ClinVar PMID:36194208
- PDE3A: IAGP from ClinVar; IAGP from ClinVar PMID:25741868; IAGP from ClinVar PMID:25961942; 1 more
- ORC4: IAGP from ClinVar; IAGP from ClinVar PMID:28492532
- EIF2B5: IAGP from ClinVar; IAGP from ClinVar PMID:12707859; IAGP from ClinVar PMID:15136673; 2 more
- OTOF: IAGP from ClinVar; IAGP from ClinVar PMID:24033266; IAGP from ClinVar PMID:25741868; 2 more
- G6PC3: IAGP from ClinVar; IAGP from ClinVar PMID:28492532
- BRF1: IAGP from ClinVar; IAGP from ClinVar PMID:25741868; IAGP from ClinVar PMID:33645901
- RORC (RAR related orphan receptor C): IAGP from ClinVar; IAGP from ClinVar PMID:28492532
- FOXL2: IAGP from ClinVar; IAGP from ClinVar PMID:12149404; IAGP from ClinVar PMID:16283882; 1 more
- CAPN1: IAGP from ClinVar; IAGP from ClinVar PMID:28492532
- BCL11A: IAGP from ClinVar; IAGP from ClinVar PMID:22542183; IAGP from ClinVar PMID:25741868
- LMOD3: IAGP from ClinVar; IAGP from ClinVar PMID:25741868; IAGP from ClinVar PMID:28492532
- TK2: IAGP from ClinVar; IAGP from ClinVar PMID:12682338; IAGP from ClinVar PMID:28492532
- MAST3: IAGP from ClinVar; IAGP from ClinVar PMID:25741868; IAGP from ClinVar PMID:34185323
- NMNAT1: IAGP from ClinVar; IAGP from ClinVar PMID:20301475; IAGP from ClinVar PMID:22842229; 1 more
- MRAP: IAGP from ClinVar; IAGP from ClinVar PMID:34174832
- PHKB: IAGP from ClinVar; IAGP from ClinVar PMID:25741868; IAGP from ClinVar PMID:28492532
- MFN2: IAGP from ClinVar; IAGP from ClinVar PMID:12527753; IAGP from ClinVar PMID:16043786; 12 more
- TTC19: IAGP from ClinVar; IAGP from ClinVar PMID:28492532
- ACTN1: IAGP from ClinVar; IAGP from ClinVar PMID:23434115; IAGP from ClinVar PMID:28492532
- DNAJB2: IAGP from ClinVar; IAGP from ClinVar PMID:16199547; IAGP from ClinVar PMID:25274842; 2 more
- PGAP3 (post-GPI attachment to proteins phospholipase 3): IAGP from ClinVar; IAGP from ClinVar PMID:2443911; IAGP from ClinVar PMID:25741868; 1 more
- NEUROG3: IAGP from ClinVar; IAGP from ClinVar PMID:25741868; IAGP from ClinVar PMID:28492532
- POMP (proteasome maturation protein): IAGP from ClinVar; IAGP from ClinVar PMID:28492532
- COL7A1: IAGP from ClinVar; IAGP from ClinVar PMID:10232408; IAGP from ClinVar PMID:10504458; 4 more
- C1QC (complement C1q C chain): IAGP from ClinVar; IAGP from ClinVar PMID:28492532
- HDAC2: IAGP from ClinVar PMID:11302704
- TBX22 (T-box transcription factor 22): IAGP from ClinVar; IAGP from ClinVar PMID:21248356
- TCIRG1: IAGP from ClinVar; IAGP from ClinVar PMID:10942435; IAGP from ClinVar PMID:25741868; 1 more
- CA5A: IAGP from ClinVar; IAGP from ClinVar PMID:25741868; IAGP from ClinVar PMID:28492532
- ALG6: IAGP from ClinVar; IAGP from ClinVar PMID:25741868; IAGP from ClinVar PMID:28492532
- PRNP: IAGP from ClinVar; IAGP from ClinVar PMID:10506086
- CYP17A1 (cytochrome P450 family 17 subfamily A member 1): IAGP from ClinVar; IAGP from ClinVar PMID:28492532
- ST14: IAGP from ClinVar; IAGP from ClinVar PMID:28492532
- CLN3: IAGP from ClinVar; IAGP from ClinVar PMID:23142271; IAGP from ClinVar PMID:25741868; 3 more
- SKI: IAGP from ClinVar PMID:19114989; IAGP from ClinVar PMID:23023332
- REST: IAGP from ClinVar; IAGP from ClinVar PMID:25741868; IAGP from ClinVar PMID:28492532; 1 more
- DBH: IAGP from ClinVar; IAGP from ClinVar PMID:28492532
- DCDC2: IAGP from ClinVar; IAGP from ClinVar PMID:25741868; IAGP from ClinVar PMID:28492532
- EPB41: IAGP from ClinVar; IAGP from ClinVar PMID:25741868; IAGP from ClinVar PMID:28492532
- TBC1D24: IAGP from ClinVar; IAGP from ClinVar PMID:16855591; IAGP from ClinVar PMID:17576681; 8 more
- GZF1: IAGP from ClinVar; IAGP from ClinVar PMID:28492532
- CDK13: IAGP from ClinVar; IAGP from ClinVar PMID:25741868; IAGP from ClinVar PMID:27479907; 1 more
- OTOA: IAGP from ClinVar; IAGP from ClinVar PMID:25741868; IAGP from ClinVar PMID:28492532; 1 more
- EDA (ectodysplasin A): IAGP from ClinVar; IAGP from ClinVar PMID:16583127; IAGP from ClinVar PMID:28492532
- NAGA: IAGP from ClinVar; IAGP from ClinVar PMID:28492532
- TSHB: IAGP from ClinVar; IAGP from ClinVar PMID:25741868
- SQSTM1: IAGP from ClinVar; IAGP from ClinVar PMID:17188686; IAGP from ClinVar PMID:23812289; 2 more
- CRTAP: IAGP from ClinVar; IAGP from ClinVar PMID:25741868; IAGP from ClinVar PMID:28492532
- ADAM17: IAGP from ClinVar; IAGP from ClinVar PMID:28492532
- ATP2B3: IAGP from ClinVar; IAGP from ClinVar PMID:10797423
- BCKDK: IAGP from ClinVar; IAGP from ClinVar PMID:28492532
- CLCN5: IAGP from ClinVar; IAGP from ClinVar PMID:10906159; IAGP from ClinVar PMID:22876375; 2 more
- VPS33B: IAGP from ClinVar; IAGP from ClinVar PMID:25741868; IAGP from ClinVar PMID:28492532
- MAP4K4: IAGP from ClinVar; IAGP from ClinVar PMID:25741868; IAGP from ClinVar PMID:37126546
- COLGALT1 (collagen beta(1-O)galactosyltransferase 1): IAGP from ClinVar; IAGP from ClinVar PMID:28492532
- SMS: IAGP from ClinVar; IAGP from ClinVar PMID:18550699; IAGP from ClinVar PMID:19377476; 2 more
- EYA1: IAGP from ClinVar; IAGP from ClinVar PMID:10464653; IAGP from ClinVar PMID:10655545; 3 more
- PIEZO2: IAGP from ClinVar; IAGP from ClinVar PMID:24726473; IAGP from ClinVar PMID:25741868; 2 more
- KNL1: IAGP from ClinVar; IAGP from ClinVar PMID:18414213; IAGP from ClinVar PMID:25741868
- LITAF: IAGP from ClinVar; IAGP from ClinVar PMID:15776429; IAGP from ClinVar PMID:16787513; 3 more
- FASTKD2: IAGP from ClinVar; IAGP from ClinVar PMID:17576681; IAGP from ClinVar PMID:25741868; 1 more
- CEP83: IAGP from ClinVar; IAGP from ClinVar PMID:25741868; IAGP from ClinVar PMID:28492532
- NDUFAF5: IAGP from ClinVar; IAGP from ClinVar PMID:25741868; IAGP from ClinVar PMID:28492532
- CACNA1A: IAGP from ClinVar; IAGP from ClinVar PMID:10024348; IAGP from ClinVar PMID:10371528; 22 more
- MSX1: IAGP from ClinVar; IAGP from ClinVar PMID:28492532
- MNX1: IAGP from ClinVar; IAGP from ClinVar PMID:25741868; IAGP from ClinVar PMID:28492532
- TENM3: IAGP from ClinVar; IAGP from ClinVar PMID:25741868; IAGP from ClinVar PMID:28492532
- DDX11: IAGP from ClinVar; IAGP from ClinVar PMID:25741868; IAGP from ClinVar PMID:28492532
- KDM3B: IAGP from ClinVar; IAGP from ClinVar PMID:25741868; IAGP from ClinVar PMID:28492532; 1 more
- UNC79: IAGP from ClinVar; IAGP from ClinVar PMID:25741868
- GCK: IAGP from ClinVar PMID:19790256; IAGP from ClinVar PMID:19884385; IAGP from ClinVar PMID:27269892
- SOX11 (SRY-box transcription factor 11): IAGP from ClinVar; IAGP from ClinVar PMID:15254231; IAGP from ClinVar PMID:25741868; 1 more
- GABRB2: IAGP from ClinVar; IAGP from ClinVar PMID:28492532
- SDR9C7: IAGP from ClinVar; IAGP from ClinVar PMID:25741868; IAGP from ClinVar PMID:28492532
- SLC12A6 (solute carrier family 12 member 6): IAGP from ClinVar; IAGP from ClinVar PMID:16606917; IAGP from ClinVar PMID:19665974; 2 more
- DYRK1B (dual specificity tyrosine phosphorylation regulated kinase 1B): IAGP from ClinVar; IAGP from ClinVar PMID:25741868; IAGP from ClinVar PMID:28492532
- GHR: IAGP from ClinVar; IAGP from ClinVar PMID:25741868; IAGP from ClinVar PMID:28492532
- LEMD3: IAGP from ClinVar; IAGP from ClinVar PMID:25741868; IAGP from ClinVar PMID:26711937; 1 more
- ATP2C1 (ATPase secretory pathway Ca2+ transporting 1): IAGP from ClinVar; IAGP from ClinVar PMID:28492532
- TMEM240: IAGP from ClinVar; IAGP from ClinVar PMID:25070513; IAGP from ClinVar PMID:25741868; 1 more
- GALNT3: IAGP from ClinVar; IAGP from ClinVar PMID:25741868; IAGP from ClinVar PMID:28492532
- TRIM8: IAGP from ClinVar; IAGP from ClinVar PMID:25741868; IAGP from ClinVar PMID:28492532; 1 more
- RARB: IAGP from ClinVar; IAGP from ClinVar PMID:14973393; IAGP from ClinVar PMID:37092537
- ATP2B1: IAGP from ClinVar; IAGP from ClinVar PMID:15178683; IAGP from ClinVar PMID:28492532
- SLC25A22: IAGP from ClinVar; IAGP from ClinVar PMID:17576681; IAGP from ClinVar PMID:18414213; 2 more
- PIEZO1 (piezo type mechanosensitive ion channel component 1 (Er blood group)): IAGP from ClinVar; IAGP from ClinVar PMID:25741868; IAGP from ClinVar PMID:28492532
- C9: IAGP from ClinVar; IAGP from ClinVar PMID:28492532
- NEK8: IAGP from ClinVar; IAGP from ClinVar PMID:25741868; IAGP from ClinVar PMID:28492532
- B3GALNT2: IAGP from ClinVar; IAGP from ClinVar PMID:16199547; IAGP from ClinVar PMID:25741868; 1 more
- ZIC1: IAGP from ClinVar; IAGP from ClinVar PMID:27884935; IAGP from ClinVar PMID:28492532
- TULP1: IAGP from ClinVar; IAGP from ClinVar PMID:28492532
- PTS: IAGP from ClinVar; IAGP from ClinVar PMID:11388593; IAGP from ClinVar PMID:16917893; 3 more
- TFG: IAGP from ClinVar; IAGP from ClinVar PMID:17576681; IAGP from ClinVar PMID:23479643; 2 more
- TMEM260: IAGP from ClinVar; IAGP from ClinVar PMID:25741868
- GDF6 (growth differentiation factor 6): IAGP from ClinVar; IAGP from ClinVar PMID:28492532
